# Acute myeloblastic leukemia type 5

Organism: Homo sapiens
Source: Enrichr library Rare Diseases AutoRIF Gene Lists
Set type: genes associated with a disease
Resource: https://amp.pharm.mssm.edu/geneshot/

Genes (107):
- CASP8 (caspase 8)
- GSTM1 (glutathione S-transferase mu 1)
- CDKN1B (cyclin dependent kinase inhibitor 1B)
- MN1 (MN1 proto-oncogene, transcriptional regulator)
- ETV6 (ETS variant transcription factor 6)
- BAD (BCL2 associated agonist of cell death)
- PTPN11 (protein tyrosine phosphatase non-receptor type 11)
- IDH2 (isocitrate dehydrogenase (NADP(+)) 2)
- TOP2A (DNA topoisomerase II alpha)
- HRAS (HRas proto-oncogene, GTPase)
- MCL1 (MCL1 apoptosis regulator, BCL2 family member)
- GALE (UDP-galactose-4-epimerase)
- NQO1 (NAD(P)H quinone dehydrogenase 1)
- ALOX5 (arachidonate 5-lipoxygenase)
- EZH2 (enhancer of zeste 2 polycomb repressive complex 2 subunit)
- CD34 (CD34 molecule)
- CA2 (carbonic anhydrase 2)
- CEBPA (CCAAT enhancer binding protein alpha)
- EFS (embryonal Fyn-associated substrate)
- CD14 (CD14 molecule)
- PIM1 (Pim-1 proto-oncogene, serine/threonine kinase)
- RUNX1 (RUNX family transcription factor 1)
- MDM2 (MDM2 proto-oncogene)
- BCR (BCR activator of RhoGEF and GTPase)
- FAS (Fas cell surface death receptor)
- CDKN2A (cyclin dependent kinase inhibitor 2A)
- SF3B1 (splicing factor 3b subunit 1)
- ELN (elastin)
- PDGFRB (platelet derived growth factor receptor beta)
- CBFB (core-binding factor subunit beta)
- MYC (MYC proto-oncogene, bHLH transcription factor)
- WT1 (WT1 transcription factor)
- F3 (coagulation factor III, tissue factor)
- DCK (deoxycytidine kinase)
- SRSF2 (serine and arginine rich splicing factor 2)
- ABL1 (ABL proto-oncogene 1, non-receptor tyrosine kinase)
- SRC (SRC proto-oncogene, non-receptor tyrosine kinase)
- STAT3 (signal transducer and activator of transcription 3)
- CD7 (CD7 molecule)
- ASXL1 (ASXL transcriptional regulator 1)
- ARHGEF1 (Rho guanine nucleotide exchange factor 1)
- IGF1R (insulin like growth factor 1 receptor)
- IDH1 (isocitrate dehydrogenase (NADP(+)) 1)
- DNMT3A (DNA methyltransferase 3 alpha)
- MYB (MYB proto-oncogene, transcription factor)
- CR1 (complement C3b/C4b receptor 1 (Knops blood group))
- NF1 (neurofibromin 1)
- NUP98 (nucleoporin 98 and 96 precursor)
- TG (thyroglobulin)
- JAK2 (Janus kinase 2)
- PML (PML nuclear body scaffold)
- BAALC (BAALC binder of MAP3K1 and KLF4)
- CTSG (cathepsin G)
- LYN (LYN proto-oncogene, Src family tyrosine kinase)
- CBL (Cbl proto-oncogene)
- MYH11 (myosin heavy chain 11)
- CR2 (complement C3d receptor 2)
- CSF3R (colony stimulating factor 3 receptor)
- CD5 (CD5 molecule)
- CDKN1A (cyclin dependent kinase inhibitor 1A)
- GATA2 (GATA binding protein 2)
- HLA-A (major histocompatibility complex, class I, A)
- REN (renin)
- PTS (6-pyruvoyltetrahydropterin synthase)
- MLF1 (myeloid leukemia factor 1)
- MEIS1 (Meis homeobox 1)
- MMUT (methylmalonyl-CoA mutase)
- MTOR (mechanistic target of rapamycin kinase)
- GAN (gigaxonin)
- RUNX1T1 (RUNX1 partner transcriptional co-repressor 1)
- HOXA9 (homeobox A9)
- GSTT1 (glutathione S-transferase theta 1)
- ABCG2 (ATP binding cassette subfamily G member 2 (JR blood group))
- TF (transferrin)
- CD36 (CD36 molecule (CD36 blood group))
- KRAS (KRas proto-oncogene, GTPase)
- TET2 (tet methylcytosine dioxygenase 2)
- KIT (KIT proto-oncogene, receptor tyrosine kinase)
- RARA (retinoic acid receptor alpha)
- RARS1 (arginyl-tRNA synthetase 1)
- NPM1 (nucleophosmin 1)
- NRAS (NRAS proto-oncogene, GTPase)
- DEK (DEK proto-oncogene)
- CD33 (CD33 molecule)
- NRM (nurim)
- PTGS2 (prostaglandin-endoperoxide synthase 2)
- CD2 (CD2 molecule)
- CD4 (CD4 molecule)
- TERT (telomerase reverse transcriptase)
- GATA1 (GATA binding protein 1)
- STAM (signal transducing adaptor molecule)
- BAX (BCL2 associated X, apoptosis regulator)
- TNF (tumor necrosis factor)
- ERG (ETS transcription factor ERG)
- SCT (secretin)
- TP53 (tumor protein p53)
- FOS (Fos proto-oncogene, AP-1 transcription factor subunit)
- CD19 (CD19 molecule)
- BCL2L1 (BCL2 like 1)
- CDK4 (cyclin dependent kinase 4)
- PTPN6 (protein tyrosine phosphatase non-receptor type 6)
- CASP3 (caspase 3)
- BCL2 (BCL2 apoptosis regulator)
- CD38 (CD38 molecule)
- FLT3 (fms related receptor tyrosine kinase 3)
- MPO (myeloperoxidase)
- FGFR1 (fibroblast growth factor receptor 1)
